Phenotype: thyroid gland inflammation
Species: Mus musculus
Database: Mouse Genome Informatics, Mammalian Phenotype annotations of single-gene genotypes
Description: local accumulation of fluid, plasma proteins, and leukocytes in the thyroid gland
Identifier: MP:0003504
Synonyms: thyroid inflammation; thyroiditis
Parent terms: is a increased inflammatory response; is a abnormal thyroid gland physiology

Genes whose perturbation gives this phenotype (4):
- Fas (Fas cell surface death receptor): Fas<lpr>/Fas<lpr> PMID:7628400
- Aire (autoimmune regulator): Aire<tm1.1Doi>/Aire<tm1.1Doi> PMID:16172259; Aire<tm1Mand>/Aire<+> PMID:18414681; Aire<tm1.1Doi>/Aire<tm1.1Doi> PMID:18414681; 1 more
- H2 (histocompatibility-2, MHC): H2<h4>/H2<h4> PMID:10222025
- Tk1 (thymidine kinase 1): Tk1<tm1Vnd>/Tk1<tm1Vnd> PMID:12559842
